MP_PROLONGED_QT_INTERVAL
Mus musculus, MSigDB 2026.2.Mm, Mammalian Phenotype Ontology

increase in the length of time required for ventricular depolarization and repolarization to occur, usually as a result of increased repolarization time, and is measured from the beginning of the QRS complex to the end of the T wave

Exact source: MP:0003233

Members (62):
Klf16 Xirp1 Kcne1 Vegfa Zfp804a Mto1 Mybpc3 Nos1ap Gatm Vdac3 Scn5a Syne1 Cap2 Ypel2 Ntf5 Cct3 Clcf1 Ank2 Btnl4 Fam13b Dennd5b Sun5 Xirp2 Kcne3 Kl
Mir1a-1 Ssh2 Calm1 Hcn3 Gt(ROSA)26Sor Iah1 Tmem60 Pglyrp3 Kcnq1 Rbm20 Mecp2 Gja1 Hopx Sh3tc1 Gja5 Nfic Fnip1 Parp2 Col6a3 Ap1s3 Kcne4 Ak4 Topors Fcgr3 Slc18a2
Srsf5 Mmp13 Hspg2 Scn1a Tnf Cbx1 Esrrg Cacna1c Klhl29 Lmod2 Thra Tnnt2
